# TGIF2LX

Organism: Homo sapiens
Source: Harmonizome dataset JASPAR Predicted Human Transcription Factor Targets 2025
Set type: transcription factor
Association: target gene-transcription factor associations predicted using known transcription factor binding site motifs
Measurement: association by computational motif search

Genes (2500):
SLC39A13-AS1 PSG8 H4C15 ZNF701 LDLRAD1 THOC3 PRR5L TRAPPC2L IL3RA ST6GALNAC6 KRTAP10-6 VPS11 PLCG2 PLA2G2F GALP H3C7 BPNT1 LZTS1 RNASE12 MYOC OR1J1 PSG7 KRTAP10-1 LGALS3 PMPCB
ARTN IQCF5 CTNNA2 SLC25A31 ZG16 TOR4A FAM209A SPINK9 LYZL6 NDUFA1 RNF113A PGAP1 MEA1 SLC4A1 TLR9 BBC3 TBC1D19 KRTAP10-2 TACR1 GRK1 MPC1L KRTAP11-1 TSFM KCNAB2 OR10G6
SPSB1 TRPV2 KCNF1 TXNL1 CDK5R1 OR6S1 PSG9 PSG11 SH3BP5 IQCF2 GALNT15 PNPLA7 PADI1 METAP1 CCDC154 SERPINB7 STK17B GLYR1 KRTAP16-1 ELF5 VASN IL9R ARHGEF38 FOLR2 NOMO2
DMBT1 NDUFB10 USH1G CBY2 OTOP2 PVALEF TNFRSF19 SLC38A1 SULT1C4 TCF7L2 NCKAP1L TMPRSS4 CHGA CYP24A1 ADAMTSL2 SLC4A3 KLC3 SUV39H1 ANKRD44 KRTAP2-3 CEACAM8 OGFR CD5 PINX1 CAVIN2
P2RY4 PNKD SMOX ACHE DRC1 HIP1R FIGNL1 GPBP1L1 PMF1-BGLAP CAV3 LGALS9C EDN3 STK4 CLN3 EIF5AL1 TRIM10 LDHAL6A SMTNL1 ZACN CYP3A7-CYP3A51P SELPLG CCRL2 ASB14 PLSCR5 ZBP1
FBF1 TIMM22 STX7 PICK1 BLVRB REXO2 LRRC31 ITPRIPL1 ADGRG1 NCOA4 RNF138 LACTBL1 ADH7 GRM7 TMEM244 KLF18 ZNF79 POLR1A GPR142 CD244 RCBTB2 IGLL1 VCL HNF1A DCDC2B
OR10H4 TTC13 TNFRSF17 UXT LMBRD2 SLC25A34 TCP11L2 MPG ZNF556 STYXL2 DOK3 ROPN1 RAB17 SGIP1 ACTG1 EHBP1 FFAR2 MAGEB17 LIMK2 MYF6 KRT17 PABIR3 NLRP8 FOXN1 ZNF358
CRIPT IRF7 KRTAP10-5 ZNF852 PPM1N COLEC12 SPNS1 VNN1 ADIPOQ GCNT3 PPAN-P2RY11 MX2 NUDT19 CCL3 ACER1 EPX ASNS CD79A FXYD2 LNP1 TOMM70 MOB2 CCDC28B OR5M10 CTDSP1
OR2C1 WDFY4 GUCA1ANB-GUCA1A TSKU WFDC5 ACOX2 ANKRD37 KCTD2 DEFA1 ISX INPP4B FBLIM1 MMP12 PRAP1 CAPN11 REELD1 CDH19 RPL3L FAM181A IL18BP CHORDC1 PTPN1 OR52H1 SSBP4 SSH1
LRCOL1 CCDC33 SYT12 TSPAN13 NPRL2 CYB561D2 ATG3 AKAP4 SAR1B PYCR1 MBIP FDXACB1 COX7C SLC28A3 CRYZ TYW3 PRR20E DDI2 PUF60 GLTP PSG5 UBL4A LCN2 WDR26 OR52N1
GPR151 BFSP2 TSHB GIT2 MCCD1 CYGB BTBD16 PCP4 STON2 CALHM3 GUCA2B SLC24A4 SBDS TRIM75 COL6A2 ZNF654 SPO11 DCD EPAS1 LRTM1 FGG NBPF19 HGH1 TANK CR1L
CDY2B BOLL FAM50A MYBPC3 TMEM184A SOAT2 OR5L1 EMC10 ASIC3 ERGIC2 C1QTNF8 POU6F2 ZNF160 BGN TSPAN32 OR5F1 LYPD8 CLDN2 SERPINA1 ATG7 ALDH2 KIAA0232 ITM2C MIPEP ZFPM1
SCGB1C2 EDC4 FREY1 CHMP4B TMEM69 MPZ EGFL7 TMPRSS11B LCN1 OR10J4 P2RX1 MAP3K12 OR10C1 C2CD5 EVC2 STK38L TOLLIP KLHL6 MUC1 STK39 BOLA2B TRIM55 RAD51D KRT82 POLR2J3
SOHLH1 ATPAF1 CLRN2 SLURP1 NANP SHD IL5RA TXNDC15 APOBR CCDC89 GHRH HIBCH P2RX4 HEATR5B GPATCH11 SAA2 ABHD4 TMED7-TICAM2 SASH3 ZNF74 NIPAL1 PXYLP1 DIRAS2 FAHD2A NXF1
MRPL43 PPP1R1B KCNS2 VPS54 PXDNL PFKFB4 MAST3 SPATA7 FN3KRP OR13F1 CD300C RPL31 OR6J1 SLC25A22 FCRLB KRTAP9-1 DNPEP LIFR MPEG1 OR10G2 CNGB3 GABRR1 ARHGAP25 FOCAD TEX44
PVRIG RORA KAT2A UBL5 CSP2 GALNS BANK1 MIDEAS GGA2 GH2 CIMIP2C EFCAB12 COL20A1 LINC02268 OR8G5 CCZ1B VWA5B1 CAPN10 TNN DEFB105A ATP23 TAAR5 GPATCH1 TTLL10 RNF223
SLC22A6 DMPK AMY1A TIPE2 NAPSA C1QTNF4 CEP20 IGFBP2 PDYN PTGES SDF4 RAB3GAP2 SPRR1B SCYGR7 PI4K2A MYLK2 SPIC HSH2D FOXP3 TAPBPL CHURC1-FNTB MLIP ANGPT1 ZFHX3 APOH
KLHL38 ST3GAL5 SLC4A2 ST6GALNAC2 IL2RB CAMSAP2 OVGP1 DDX24 IFI27L1 ACOT2 GNGT1 ZFP36 OPRM1 H2BC4 DAND5 AQP8 LIN7B ATAT1 SSR3 RNF2 GAS2L1 ANXA8L1 ERC2 APOL5 TTC24
ARID3A GUCY2D CYP4F12 CPXCR1 TSPAN16 LIPK SLC35F2 RAB39A SPMIP11 ALKBH8 KCNK18 PPP6R2 OR6X1 GPRASP2 OR2T7 LYZ BEST4 GSTCD AKR1B10 SEC16B LETMD1 WHR1 ACTG2 C1QB UFSP2
CFAP96 KCNMB1 CD163L1 LIPE CTRL MFAP5 PLAC8 SLC5A8 MAL2 VIL1 LCE1B DCANP1 SLF2 HRH2 ITGA6 SFTA2 NDUFB1 FBXL12 DHRS7 GML TEX29 FAM25G CLN5 NUDT1 MRM2
TIMM10 TLR1 TLR6 ZNF479 SLN TRIT1 PCMTD2 KRTAP4-9 OR52A5 EBLN2 ADPGK SERPINA12 LRRC7 PI4K2B CEP192 SAXO6 RSAD2 CCDC183 BDH1 RPL22L1 DUS2 TMEM225 ARFIP1 PARVB CIMIP2A
FAM8A1 TEKTIP1 RNF113B OR2V1 DAW1 ARMCX5 MBL2 ZNF329 RNASEL OR4B1 ZSWIM5 PLPP6 MCHR1 CA4 SERINC3 CD300LD MYOT MFSD2B PDE4C PPOX POLR1D PRSS50 AKR1C4 STAC3 PTP4A1
MT1HL1 POLR1H PCSK6 DYNLT3 GIGYF2 GFOD2 XDH USP17L22 USP17L20 TP53RK CATIP MAPK1IP1L LTK ZNF563 MAGEA4 FMR1NB POP5 SLC47A2 CLEC7A PMP22 LTB4R2 TEX12 SPEM1 LRRC37A2 APOM
ATF5 GPR52 SLC25A12 METAP1D SPACA5B STXBP1 ESRRB PGM1 VPS52 NBPF4 ENDOU MZB1 ZNF367 PADI4 MYDGF PLCH2 ZNF133 PAQR8 ALDH1A2 PDCD6IP KLHL30 RGS4 TMEM8B GCG MSANTD1
BLVRA OR7G1 DDX18 OR2L13 HTR3D MED24 BRICD5 PRSS58 TCN2 PES1 BUB1B-PAK6 MATR3 IRF2-DT FBN1 VILL ARHGAP23 CUL4A LY6E SCRG1 CCDC148 PKP4 GOPC MYNN CHADL SLC22A15
KLHL35 PSG3 CNTN2 TNNI3 TFR2 ANO5 MTCH2 CYB5R5 ARMC1 PUM2 ERCC1 ADM5 SRP9 EHBP1L1 TPST1 ADCK5 EFCAB7 HSD17B4 LRRC43 RORC SLFN11 MTHFSD TRPV1 C1QTNF9B NPIPB13
MILR1 CEMIP2 RPN1 HECW1 KRTAP24-1 ANP32D BTNL3 SDR39U1 DCP2 LTC4S FOXF2 GLYATL1B GNA14 ARL11 CCT8 TBC1D26 OCEL1 STON1-GTF2A1L IFNAR2-IL10RB ADAMTS13 LYZL1 ANKRD22 SYNC STX4 GSDMB
PRDX4 PADI6 CAPN9 H2AC4 CCNJL EEF1AKMT4-ECE2 SLC45A1 MAS1L ANXA2 CSTL1 VWF PTPRJ LINC02762 ATG10 CCDC134 CA6 PIN4 SEC24A RASGEF1B MPP7 NELL2 MEAK7 TSPEAR KCNK16 METTL17
ZP4 H2BC1 ZNF683 INSIG1 GZMA FAM131A OR7G3 CCDC136 CDRT15L2 TNP1 RASSF8 TMEM82 SEH1L MC3R MUC16 FAM110D UBN1 WDR75 PEX19 NUP210L ZC3H12D ATP6V0C TP53I13 MAGI1 DOCK2
EMC1 ZNF630 SH3D19 NGDN UGT3A2 UBAP1L GFM2 NSA2 TNS1 CNTFR DHX8 PLCD4 HRNR XKR9 LACTB2 RAB6D CEP70 TCAP PRSS3 CCPG1 PIERCE2 LCE3B RNF40 LNCOG SPDYE14
DEPDC5 BMPR1B TAF3 MUC12 TM4SF5 NDUFA12 HSD3B1 DIDO1 SIK2 GARIN5A RGL4 ATP1A4 KRTAP20-1 KLK12 SCARA3 ENPP4 LONP2 TNFRSF1A LIN37 MRRF OXSR1 TNFRSF10C DMTF1 STUB1 RNASE1
BRDT PTGIR TUBA4A KRT86 RGS8 SUSD4 PANK3 MOGAT3 HAGHL ITGB4 EPS8L2 PTPRF BRMS1L ZBED1 DHRSX ZNF32 KLF2 ZBTB3 F13A1 ARSF DNMBP SIGLEC14 KCNV2 GRM2 CLTC
PDE6B ASB1 IFT43 PRR23D2 ORMDL3 ABCB4 ATPAF2 CEACAM4 ENAM IQCK KDM6B RNASE3 TMEM89 FOXE3 KIT SPDYE8 SPATA31D1 ESR1 RHOD H4C7 MRPL33 PDE6G ARMC2 LNX1 SIGLEC5
MAB21L4 ILK MXD3 OR13C2 OR8G3 OR51E1 CCDC27 ADGRG7 TRIM72 CCL2 PLS1 DPEP1 F2RL3 CXCL17 SERPINA9 CXCR2 PNPLA1 KRTAP10-8 INSIG2 PCP2 ZKSCAN7 ITGBL1 TNFSF18 CALCB SEC14L3
CYP2W1 CDK5RAP2 SH2D1B DCAF10 SCRN3 CIRSR SACK1A LGALS14 IL27RA RGS22 S100B SLC18A2 TVP23C-CDRT4 FCGR2C FANCD2OS EVI2A REPS1 CDY1B ADAMTS14 OR2T5 SPC25 UBE2U PCDHB16 TTC8 AP1B1
RAMACL SLC6A4 RNASE7 CES1 CCL18 ASB17 TEF MOV10 WNT3 WNT9B NUP35 SPAG16 FERMT2 GRWD1 FGF10 ZNF547 LMAN2 DMAP1 PCDHA4 OR10R2 ALG1L2 OR13C5 ERICH6B MRPS14 RUNX1T1
GNRH1 CDKL1 SYNGAP1 FAM149B1 MFSD1 CRLF2 SDR42E1 BABAM2 ALG8 NME7 BLZF1 MPP4 FAM3C VMAC RNF31 TMPRSS3 PRAMEF26 GOLGA8B GRIA1 BCAS1 ATP2A1 SPANXA2 CETN1 CYP4F3 FBXO8
ZDHHC11 CCL15 SPICP3 INCA1 S100A7A ZNF615 CPXM2 CUEDC1 AVPI1 NCS1 UPK3B FLT3LG CKM OR52E1 GPHRA OR5M8 COL11A2 ADORA2A OR2AE1 RAET1E GRIN3B OR8B8 OXT ANKRD35 SMOC1
HOXA3 ZNF485 CCN6 SCAMP2 SLC15A2 UBA5 MS4A10 AQP3 KRT84 DNAAF3 NCR1 FNDC8 GADD45GIP1 DUSP13B DGCR6L AKAP1 NXPH4 SLC5A5 UGT3A1 RPS13 RNF13 DDI1 PRSS23 CD81 CNTLN
RIN3 EPN3 SLC51B IGSF8 ANKMY2 ABCF1 AZIN1 ARHGEF6 LPP POLR3GL PARP10 TEPSIN CADPS SPAG6 FCRL6 GPR32 EEF1A2 ZNF575 RNF123 SNTN SEMA4A CPAMD8 COCH CBLIF PPP1R16B
NKAPL LRRC55 MED4 POMZP3 EPC2 ZNF440 CNPPD1 TBXA2R SLC38A3 TREML2 IL1B SPINK14 ZNF157 LIMD1 SLC7A11 PCIF1 TINAGL1 GAPDHS ATAD1 CALML5 PLA2G12A P2RY13 BCAS3 SCART1 RFT1
KBTBD8 DGAT2 G0S2 PRR33 ATG13 PITRM1 LGALS16 PPY SELENOP LVRN TLDC2 PCDHGC5 EXOSC1 ZDHHC16 GDPD3 MSLN UQCC4 SLC6A16 ERP27 GJB7 OR6C76 GSKIP ATG2B MPZL3 MTMR14
KCTD16 YIPF5 USP5 RORB CT47C1 PCDH9 MOG ALDH5A1 GZMM SYN2 TLE4 TGIF1 CMTR2 HMOX1 SRY LIM2 SAC3D1 TMEM236 EVPLL RNF10 HPD LRRC49 DYSF A1BG CHRNB1
XPA ACADVL IL17RC CBFA2T3 SCIMP FGF3 PLA2G4F WNK2 GPM6A HEPHL1 TNFAIP2 LILRA6 IER5 IFT122 ATOSA TGIF2-RAB5IF SLC6A7 PRR23A ZNF366 DRD5 LILRB1 CLEC17A CPT1B KBTBD7 SLX1A
SLX1B RNFT1-DT RNF186 KRTAP19-3 KCNK1 KIR3DL3 HLA-DRB1 UTP15 ANKRA2 KRT15 DEFB104A FAM156B AMY1C DISP1 KLK11 OR10S1 ADAM22 THAP7 PAGE3 KRTAP13-4 ACTN1 SLC17A7 KCNAB1 OR51G1 NUP85
FGD2 APOBEC3G OGDH IARS1 TLR3 MAGEB6 LOC100996750 NLRX1 KRTAP10-3 DHFR2 KLC1 CAMK2B LRRC30 CXCR5 SEMA3E BIRC3 LRRTM4 TELO2 CAMK4 TSPYL4 DSE TMEM247 MPP3 SAMD7 GOLGA6D
GOLGA6B OPN1SW CASP12 RFX2 SLC25A19 FBXW12 MRTFB MUC2 PRM3 IGSF10 SLC35H1 IFI27 TGFBI AVL9 LYSMD2 TMOD2 LMOD1 GLT8D2 HCFC2 CHIC2 PROP1 FSHB CTDNEP1 MACIR RAD18
TMEM100 SLC39A11 SPICE1 KRT76 PCM1 MTX1 OR8K5 DCAF6 PI15 UBTD2 MTMR6 ATP13A3 ZBTB8B FBXL3 RABL2A TOR3A TNFSF10 EYA3 GNAT3 CCR6 TPCN2 REG3G IL36RN CLEC19A HTATSF1
ADAM12 MMP14 ZNF511 LRRC52 PRAMEF6 P2RY10 STYX BCL2L12 HS2ST1 SELENOF SCARB1 H2AC14 GRK7 CD82 OR10W1 RIPOR1 ZNF705B BCL6 CELA3A VDAC2 ATG9B PPT2 CMTM1 USP29 TNFAIP8L2-SCNM1
CLEC4C IFI35 JAM2 SUMO4 NSG2 HECA LRP1B PRR23B NDUFS2 DNASE1L2 KCNH8 DR1 SOSTDC1 LMTK2 NANOS1 CYP2C8 KCNJ9 IGF2 TACR3 LDHB PPIF LRRC8C TEDDM1 UROC1 CYP3A4
PHLDB3 SIGLEC8 DUSP3 WFIKKN2 RALGAPA1 SERINC2 PRSS36 ANGPTL6 OLFM1 IL17REL LHCGR PLPP7 RANBP3L SLCO1A2 ZNF282 POLK PROC TCHHL1 IL13RA1 ADTRP FEM1C PGLYRP4 ANTXRL ACCSL XCL1
SLC61A1 KRT5 SLIT3 LTA STYK1 PCARE TPM1 MED7 CFAP144 MAPK3 GALNT18 LRRC15 NOS1AP SLC10A5 TM9SF1 INAFM2 GALNT17 NMT1 SEC23B KIF6 ZNF823 KNSTRN MROH9 ZNF782 EBAG9
ITGAL CFAP68 PCGF5 PRRX1 USP17L30 USP17L28 USP17L23 USP17L5 USP17L29 USP17L26 USP17L27 USP17L24 USP17L25 USP17L15 USP17L13 CHST7 FAM120AOS IFI27L2 B3GNT5 KPNA1 UBIAD1 MTPAP ANKRD39 ANKRD23 KNG1
ARK2N ADIRF FRMD4A PLK2 BNIP5 MTMR9 SELENOI LAIR2 BAG3 NFKB1 OR6K6 RICTOR RPS18 RNF216 PRDM11 NR4A1 PERM1 FABP6 GNA15 HMGB3 AIF1 LILRA5 MCF2L WASH8P MPST
SPMIP5 ARID1B PSTK ADAP1 FKBP14 RBM3 PDZK1 VWA2 SNX19 GJD4 ACD PDE7B LAMA4 PBRM1 ZNF3 ATF4 URB1 DDX42 SLC25A51 MRGPRD KLLN MLDHR TNMD HSPB8 MORC1
SLC25A15 CYP21A2 FYCO1 RNF148 ZFP36L1 NLRP2 ST6GALNAC1 PIGR ITLN1 TUG1 MORC2 TSPO2 MRPL45 SLC25A47 GLB1L3 OR52M1 UNC5CL SNRPA ARHGAP9 NUGGC NAA20 SVOP GCGR NPR2 RAD51AP1
CRKL DEFB121 CD40LG ARHGEF16 DIPK2B PARP1 AHSA1 TMEM35A AKR1C3 SZT2 MED8 EFCAB10 VHLL H2AC11 SH2D1A EVI5 SLC67A1 DCTN2 NSG1 SPMIP4 CAMKK1 HIP1 DNAI1 DDC KCNIP1
ZNG1B ATF3 ANTKMT SPDYE18 NOMO3 PDPK1 ADAD2 KYAT1 EMP3 ZNF705D DNAJA4 MNDA OR6T1 MRPS24 PUS3 RTL8B CCN4 ENTHD1 PLSCR1 SLAMF7 NAALAD2 TEKT1 NSFL1C RTN4R METTL8
NHSL3 GOLGA8G ADRA1B DEFB1 RWDD1 COBLL1 KCTD14 BAG6 OR2AP1 MMP7 IMPA1 EPDR1 GBP6 RDH13 ZNF213 UCMA CCNY CHCHD5 SPRR2E APOBEC3H DGKZ SRMS CD99L2 BCL7A CEP350
ZNF394 NEURL3 PAPOLA TMED4 GKN1 TRAPPC6B ATXN7L2 PRMT5 GANAB GSG1L CEMP1 RCN1 TEX50 ZBTB35 PIRT SFPQ CCR1 CRAT ARMC10 METAP2 DKK4 LAMA2 VPS4B DNAJC6 IFT88
CDR2L FUT3 ZNF589 CD80 FKBP2 CFAP58 RBM45 SECTM1 ZNF709 CASS4 EI24 PLP1 OPALIN EMILIN1 CLVS1 IRAG2 TSSK2 IL33R IL18R1 VPS35L LIX1 OR10G3 TTF2 PPP1R36 USB1
FTSJ3 CST5 COX4I1 RBM18 MORN3 MAN2A2 EXD1 PZP LGR5 NAT8 HOOK3 ARHGAP40 SPCS1 WDR7 MMP8 PRADC1 NFIX RTF2 PSG2 ANKRD33B SLC1A4 PTN PPFIBP2 DHX40 LCN8
DDIT4 TFF1 ZNF132 KEL PCDHGA5 CTAGE8 GPR17 SH3PXD2A KCNE4 FARSB NPVF CTRB1 NAIP PWP1 ADRA1A OR5M9 MYO7A OR8B12 FABP1 GSTA3 CLIP2 OR10K1 MINDY1 PRUNE1 ATF7IP2
DCLK1 UGT2A1 DEF8 MIA GGTLC2 TPRN KCNG4 GNMT AGAP5 ACVRL1 NIBAN2 RALB ARAF CTNNAL1 P2RY1 TPSD1 DCUN1D4 DENND3 CROCC PFKFB1 INHBC APOBEC4 TMA7B GREP1 PLPBP
ZNF81 WDR5 AKR1D1 NDUFAF2 CD48 TMEM161B CNKSR3 PHF7 ATP13A2 RAP1A RIOK3 TSPAN33 UPK1B LFNG RAMP3 ZFYVE27 CENPQ MMUT METTL14 NLGN4X KLK9 PNMA8C PCDHA2 PLIN4 KRTAP19-6
RPS3 CACNA1A PTPN23 UPP1 LYRM1 CTNND1 PACRGL CDY1 FRMPD2 LAIR1 LYZL2 MAFB GDPD2 NDUFV1 PCID2 VGLL4 ODF1 MYOCD LYPD6 PRTN3 LTB4R CIDEB IL23R SLC6A20 RTP1
H2BC21 AURKB NPEPL1 REXO5 GGTA1 SUMF2 CCL3L3 OR10T2 TTPA GPER1 OR2F2 APOBEC3F H2BC5 WFDC8 DGAT1 RNASEH2A ENTPD4 TYW1 KCNJ1 SLC41A3 TPGS1 SLC10A3 DYNC1H1 TEX261 ANKRD66
ZKSCAN2 SLC16A8 OR11L1 HPGD EPCIP HBG2 ATP6V1G2 GLP2R GSG1L2 MPV17 BPIFB1 FLNB TMEM117 FABP3 IAPP F2RL2 LOC102724652 IL17F RASL10A ZNF429 TERF1 TJP2 CDH8 SIGMAR1 OPN1MW3
WAS SLC26A3 COX8A TMPRSS9 KIF3B MAP4K1 SPINK2 OR52E2 PPP2CB DRC3 PGAM2 CPNE1 USP36 ROPN1B IL4 GSPT1 CDH5 EFNA3 CLN6 ALPP FPGT-TNNI3K RNF214 HAMP BTN2A2 SPAG4
MAGEC1 COG5 LINGO4 GPAM STEEP1 NTN5 CHTOP NGFR SULT1A1 SULT1A2 MROH5 SCNN1B RBM20 THRB POLG2 KRTAP6-1 TTK DENND1A RBM15B CRHBP BATF2 CIB3 KCNE1 REST MSRA
CDSN PYM1 PRKCE SP8 ARLN VCX3B ZC3H15 RUSC1 CREBRF TEX264 NUAK2 CEP41 TIMM50 GABRB3 HOXA10 HOXA10-HOXA9 SCYGR6 RBBP6 TMEM176A TOM1 MSL2 PLXNA3 RUSF1 ATP6V1E1 PDIA2
SNX9 ICOS SELENOV EXOC5 RCC1 MRTO4 ZNF672 LIN52 TMEM14A MATN2 LY6G6F NOTCH4 BACE1 GABRR3 VAMP1 MYO1F TAGLN3 MPPED1 CYP7A1 CREB3L1 MARVELD2 ZZEF1 CYB5D2 LACRT SLC25A41
RBAK-RBAKDN NDUFAF1 ARHGAP31 CCDC32 EPS15 SCD LGALSL NMRK1 OR4C46 ITFG2 MMP1 DISP3 PHYHD1 SNRPG DEFB116 CHST15 GGCT TMEM150B ACBD3 PTPN20 CAPN1 SKI STXBP5 ANKS3 DNAAF8
CIMAP1C RANBP17 TMPRSS12 CNOT6 ZNF829 ZNF568 PUDP ZFP90 KLHDC10 TOP2A RBKS SOX12 ALX1 IFT70A CR2 GMEB2 MYL11 BPIFA2 SPATA25 ZSWIM3 AURKAIP1 CARD9 SLC16A2 APBA2 UNC93A
DLX2 COQ8A KMT2E CEACAM18 OASL C8B GALNT8 TGFBR3L MT2A FSCB KLHL36 LRRC10 ZNF641 NANOS3 SLFN5 TYRP1 GLOD5 FAM114A2 MFAP3 TMEM45B SMARCB1 PSMD11 PCDHA6 CCDC9 COX7B2
MAPRE2 SPATA20 KIF5A XCR1 GALNT3 CAPNS2 SEPSECS PDE3A SLC4A1AP NTS CDK5 GABRP EYA2 CYFIP2 SPRR2D OR8K3 RDH5 FETUB PLPPR1 LPIN1 EIF4A2 WDR88 PRPS1L1 CMTM2 MAGEH1
HPS1 LCAT ZNF625 SERTAD4 RPE NXPE2 RGS11 CTRB2 TRA2B HSPA4L DDX56 HOMER3 TRIM63 PHF20L1 NDUFA10 TXLNA MYMK DAPL1 FCGR3B NPFFR2 GABARAP JRK KRTAP21-1 HSFX1 SLC35F4
NEK8 PRKAR1A GCLC GAL3ST1 BLOC1S3 PRAM1 GCDH SETD7 GALT KIF18B KIZ OR4S1 ABHD17C SRRM3 GOLT1B RECQL SLC25A4 TMPRSS2 APOA4 PGAP3 PLEKHO1 NCOA1 ARG2 SLC25A48 USH2A
CHD1L MPDU1 CPB1 USP35 KCTD21 SEPTIN14 FMO4 CDY2A POLR3B STK25 ERLN PDF OR7A17 COPRS ZNF41 FAM161A STIM2 LAMTOR3 OR8U3 GHITM CDC42EP1 EEF1AKMT3 PLA2G2D PRB3 LSM5
ODF4 DHRS4 OR13C9 CSRP3 GNPDA1 TRIM61 TPSAB1 NLRP13 TLR5 MS4A8 TSPAN31 SNX2 ABHD1 ZNF530 KAT7 RNF7 ZNF396 CD22 FAM47E-STBD1 OR10P1 OR14K1 GINS2 XIRP1 ARPC1A STAMBPL1
KLHL7 CLIP1 CATSPERB CAP1 GPRASP1 SPDYE6 LRRN4CL TMT1B OSTF1 LRRC37A3 IFRD1 APPL2 GNL3L IQCC COL14A1 MESD TEKT5 CFAP92 ZSCAN30 STRIT1 SERPINA6 CTAGE15 NAV3 PAQR5 CENPI
BORA MZT1 LRP5 PSMC1 GPRC5C MKNK1 MOB3C THRAP3 OR5AN1 HEMGN CLRN1 DEFA1B DEFA3 PHF8 RAB25 SLC17A9 CD38 MAGEA8 KRT39 TPD52 UBC CLCN3 NEK1 CPNE2 LLGL1
RNASE11 PLA2G4D SENP8 FAM220A SMIM10L3 FMNL2 MCM9 SPDYE3 ZNF724 SOX10 H2AC1 TAS2R9 MICAL2 SLC27A3 MOCS2 DBH KIAA1143 MAN2B1 WDR83 TMEM81 CYP1A1 TUBA3E EDDM3B TYROBP OLIG3
CCDC60 TNIP1 P2RX7 SCML4 KLF9 CFHR4 HMGB4 PDE1C P3H2 MMAB RPL36AL MOGAT2 PRB2 FAM222A SPTBN5 ZNHIT1 IDH3G MARK2 SYT10 EFCAB13 COL10A1 MS4A4A PRSS38 PKIB SERINC1
SACK1H PHACTR2 KCNMB3 HOGA1 FFAR3 ZNF112 CHD9NB GK MMRN1 APOF KCNA7 ADGRL4 RIOX2 CST11 CLDN20 ARV1 GYPE DYM MED15 ZFPM2 LRRC28 TTC23 CIDEC PKMYT1 IFNL4
CBARP ICE1 HERPUD2 GDAP1L1 C1QTNF3 CLDN14 C4B C4A SRL RIPK2 LRTM3 LYAR ZBTB49 BTN3A1 MRPL13 CC2D1B ZNF326 OR1S2 SPPL2C ENDOV MAPKAP1 CEP97 CA1 CFAP157 RNASE8
AASS XPO6 ASB5 HPS5 BSN CLRN3 ARHGDIA ZKSCAN1 FAM174C MACC1 SH2D5 STPG3 RGPD1 PLA2G12B VEGFA XIRP2 HID1 PALD1 EPS8L1 SLPI VPS45 IL25 VIPR1 TIMM9 ZNF80
ARHGAP1 NPPB AMZ2 TMEM132A KIRREL3 REG4 RAB6A STING1 HEMK2 AMER3 TMEM51 CGB1 FANCD2 OR6C74 SF3B2 CHAF1A GPD1 OR4D10 HYAL2 LGI1 ZNF548 SPATA31D4 SPATA31D3 DMRTC1 BLM
MTERF4 S100A1 PHLPP1 CHEK2 SCNN1A HOPX CDHR4 SULT1A3 TAS1R2 CSE1L RBCK1 CPA6 TTC12 CLDND2 PLEKHF2 KIF1A ESD RCAN2 FGF13 NT5M TTI2 ZNF331 ADD2 IFT52 EDA2R
ZNF318 YAE1 ZFYVE1 OR51E2 OR51C1 H2AB2 EXOSC8 LARP4B KRTAP10-10 ILF2 HINT1 LY96 ZNF679 NUDT6 AFG2A SLC26A6 KCNT2 RBMY1D SPDYE13 CEP89 ROMO1 MRGPRX1 CROCC2 CERS1 CYP11B1
SPANXN2 AP5M1 ITSN2 EPB41L1 AIRE CEACAM16 RARRES1 ELOVL5 ADGRE2 NPY1R SCFD2 BCKDHB HTRA1 SSTR1 PRAMEF12 DHRS7C OR2T11 ZNF730 CAV2 H2BK1 SYCP3 ATP6V1B1 GABARAPL2 RNF141 PRSS2
GAD1 GALNT11 DNASE2 GLT1D1 SLC35A4 NDUFAB1 CALML3 KIF20B DEPDC1B IP6K1 MOB4 ZNF117 ERV3-1 LBHD2 SPIN2A DOK7 PPP4R3C SCAF1 SMIM19 CLDN34 RPL36A-HNRNPH2 BTK RPL36A NLGN4Y R3HCC1
S100A2 VMO1 CRB3 DNMT3L TUBB6 PHKA2 LRTOMT LRRC51 GUCY2F KLHDC8B PRDX5 DYNLL2 SPEM3 PRAMEF5 SPRR2F PHLDB1 RBM44 TBC1D12 TMEM71 LY6G6C THY1 TPRX2 CHRNA6 SLC25A16 SMARCAL1
GFRA3 RTF1 ANGPT2 ATP5F1E UBXN10 MS4A15 NTM SLC66A1 DLK2 PRPF6 ZNF831 HPX ZMYM5 CAMKMT PREPL ARHGDIG HEYL GPR33 MALL SGSH ST6GALNAC5 RGS7BP NGB PNMA6F OR5AL1
TOM1L2 RPS10-NUDT3 NPC2 ISCA2 LITAF ZNF98 OR4M2B MYBPHL CLXN PRKAR2B IPO4 ETFA MTA1 TARBP2 CSNK2A2IP TGM4 NECTIN4 WDR70 JAZF1 SACK1E PITHD1 EGR2 ITGA3 PPP1R11 MTCH1
PECAM1 UTP4 MED30 NLRP10 GAPDH NPHP4 MCU TMEM25 CCDC146 PKD1L2 PLXNB3 POLGARF PTPRE COMTD1 TM7SF3 GPR87 NYAP2 BCAT2 GTF2E2 MAGED4 TMC8 SPANXA1 DNALI1 SH2D4B KDELR3
TNIP3 NUTM2D NUTM2B NUTM2A GSK3A SH3GL1 ZNF256 NUMA1 AARSD1 RPUSD2 PYGM PNPLA8 MSRB1 H1-3 KIAA0040 FAM131C ARID1A MRPL41 SLC22A24 CCNB1 CCSER2 PIH1D2 GPX6 NKAPD1 USP17L7
FCGR2B DBT INTS4 CTNS SHPK ARL15 CEP44 LCE3D KLRG1 CABLES1 DNAJC17 ZFYVE19 CWC25 FLNA STAB2 WTAP STEAP3 RPS26 PIK3R6 HAS3 SPRR2B CRIP2 CPSF6 VPS37B SIRPA
MOSPD1 BIRC7 TMEM176B STPG2 ABHD6 TNIK ZNF33A MAP2K2 PCNX1 CTSS RSPH10B ATP6V0B USO1 GUCA1B NR5A1 GRN PHGR1 RACGAP1 PPIAL4E TTLL2 KRT32 USP17L2 IFIH1 GCA TCAF1
CDH10 ABHD2 CD27 CEACAM5 SPTA1 ABCB5 IFT54 SARM1 KIRREL1 UBR7 ANKRD6 TMPRSS15 CHD8 CLEC1A SMCP TLX2 ZSCAN4 PCK2 ZP2 DEUP1 RASA4 PI16 ZNF567 RABEPK NPIPA8

Link: https://ncbi.nlm.nih.gov/gene/90316
